Organism: Homo sapiens
Source: Probes & Drugs

Targets (6):
- KDR (kinase insert domain receptor): biochemical pActivity 6.3
- KIT (KIT proto-oncogene, receptor tyrosine kinase): biochemical pActivity 5.93
- LCK (LCK proto-oncogene, Src family tyrosine kinase): biochemical pActivity 5.22
- MAPK10 (mitogen-activated protein kinase 10): biochemical pActivity 5.02
- MAPK14 (mitogen-activated protein kinase 14): biochemical pActivity 9.1
- MAPK9 (mitogen-activated protein kinase 9): biochemical pActivity 5.36

Compound: PD083143
